Organism: Caenorhabditis elegans
Source: Alliance of Genome Resources disease annotations
Evidence codes: IEA electronic annotation

Associated genes (1):
- lam-1 (Laminin subunit beta-1): implicated via orthology, IEA based on LAMB1 (Hsa)

Disease: adult-onset leukoencephalopathy without lacunae
A leukodystrophy characterized by a diffuse vascular leukoencephalopathy without lacunar infarct and a hippocampal type of memory defect with onset in the sixth to seventh decade that has material basis in heterozygous mutation in the LAMB1 gene on chromosome 7q31.
Identifier: DOID:0070722
Synonyms: leukoencephalopathy without lacunae, adult-onset; LUCAO
Parent terms: is a autosomal dominant disease; is a leukodystrophy
